Gene set: SUPHD1 (part 1 of 2)
Species: Homo sapiens
Database: Harmonizome dataset CCLE Cell Line Gene CNV Profiles
Description: cell line derived from haematopoietic_and_lymphoid_tissue (Cancer Cell Line Encyclopedia)
Set type: cell line
Association: gene-cell line associations by copy number variation of gene across cell lines
Measurement: copy number variation by microarray

High copy number (1292):
C6orf15, PSORS1C2, CDSN, PSORS1C1, CCHCR1, DMRTA1, LINC01239, DCC, LINC00226, MTAP, CDKN2A-AS1, CDKN2B, CDKN2B-AS1, CDKN2A, PFKFB2, YOD1, CD55, C4BPA, C4BPB, DYRK3, IL24, MAPKAPK2, RASSF5, FCAMR, FCMR,
IL10, IL20, IL19, PIGR, C1orf116, LINC00628, MDM4, PIK3C2B, LRRN2, SLC45A3, TMEM81, PPP1R15B, CNTN2, AVPR1B, RBBP5, LOC284581, ELK4, LEMD1-AS1, SLC60A1, SLC26A9, PM20D1, RUMY1, MIR135B, NFASC, CDK18,
RAB29, KLHDC8A, LEMD1, LOC284578, SLC41A1, TMCC2, DSTYK, NUAK2, NUCKS1, SRGAP2, ZBED6, FMOD, SNRPE, OPTC, ADORA1, KDM5B, ZC3H11A, CYB5R1, KISS1, GOLT1A, ETNK2, REN, BTG2, BTG2-DT, PCAT6,
LOC148709, MYOG, MGAT4EP, ADIPOR1, CHIT1, CHI3L1, RABIF, PRELP, SNORA77, LAX1, LINC00260, TMEM183A, ATP2B4, PPFIA4, LOC642236, ZNF257, LIN52, IFNK, C9orf72, TEK, REXO6P, EQTN, PTPRC, LOC440896, PGM5P2,
ZNG1F, FOXD4L6, IKBKE, ATP6V1G3, KLRK1, KLRC4-KLRK1, EIF2D, SOX13, LINC00303, CTSE, KLHL12, ANKRD20A4P, LRRC19, IFT74, PLAA, CAAP1, ELAVL2, LCE1E, IFNB1, IFNW1, IFNA21, IFNA7, IFNA4, IFNA14, IFNA17,
IFNA22P, IFNA16, IFNA5, KLHL9, IFNA6, IFNA2, IFNA13, IFNA8, IFNA1, IFNE, MIR31, MIR31HG, MIR491, MIR4474, MOB3B, MIR876, MIR181B1, MIR181A1, ZNF281, DDX59, KIF14, MAPK10, FOXD4L5, NEK7, RHEX,
H2AZ1, LOC256880, DDIT4L, EMCN, GLDC, CEP112, CFH, GRID2, IBSP, DMP1, DSPP, MIR5705, HSD17B13, SPARCL1, HSD17B11, NUDT9, KLHL8, HACD4, IFNA10, MIR4473, MLLT3, RPS6, ACER2, SLC24A2, CISD2,
UBE2D3, HCG27, POU5F1, TCF19, PSORS1C3, MIR873, LINC00862, CCNQP1, CSRP1, TNNT2, PHLDA3, LAD1, TNNI1, IGFN1, TMEM9, USP17L3, EBLN3P, DMAC1, NKAIN3, LINC01216, SMARCAD1, HPGDS, MYBPH, MIR4439, DNAJB14,
MTTP, DAPP1, LAMTOR3, TRMT10A, ADH7, C4orf17, ATOH1, BDH2, SLC9B1, SLC9B2, CENPE, PPP3CA-DT, PPP3CA, NR5A2, KCNV2, VLDLR, VLDLR-AS1, DMRT3, DMRT2, DMRT1, USP17L8, RPS10P7, GLIS3-AS1, FOXD4, ADH5,
ZNG1A, DOCK8-AS1, PLEKHA6, C4orf36, LOC100506746, TOMM5, LOC100506422, ZBTB5, ZCCHC7, POLR1E, HSP90AB3P, FOCAD, PLIN2, FAM95C, ALDH1B1, IGFBPL1, FAM201A, ANKRD18A, DENND4C, RAP1GDS1, NFKB1, HLA-C, FOXD4L3, RFX3, ZNG1E,
PDLIM5, KIF21B, ASCL5, CACNA1S, MIR4476, MIR4475, MIR1231, MIR5191, NAV1, TACR3, MANBA, MIR4540, ADH1B, ADH1A, PCNAP1, ADH6, ARHGEF38-IT1, PPA2, ADH1C, NKX6-1, KDM4C, GIMD1, AIMP1, SLC39A8, MIR3684,
EIF4E, METAP1, SHB, AQP7, NFX1, EXOSC3, SLC25A51, DCAF10, GPR37L1, TBCK, MIR4451, ABCG2, PKD2, GRHPR, ELF3, SHISA4, TIMM17A, IPO9, LMOD1, LINC01242, WDFY3-AS2, CNTNAP3, FRMPD1, SPP1, TUSC1,
AQP3, TRMT10B, STPG2, FBXO10, NOL6, MEPE, SLC10A6, PTPN13, UHRF2, IL33, PTPN7, ARL8A, HAUS6, SCARNA8, RRAGA, HERC5, HERC6, PYURF, PIGY, MIR181A1HG, CYP46A1, PKP1, TPD52L3, INAVA, GPR25,
CAMSAP2, SAXO1, ADAMTSL1, PUM3, CXXC4, TET2, AFF1, DKK2, RNPEP, PDHA2, ADH4, LOC100507053, INTS12, GSTCD, ARHGEF38, CDS1, PPM1K, NPNT, RANBP6, MIR4665, CHMP5, BAG1, SPINK4, PTPRVP, TIGD2,
UBE2T, CNTLN, MIR1270, HLA-A, EML1, AQP7P3, SUGT1P1, ANKRD18B, AK3, CDC37L1, PLPP6, SPATA6L, MIR101-2, RCL1, PAPSS1, ZNF826P, NELL1, LOC642929, SERTAD4-AS1, SERTAD4, SYT14, GPRIN3, TSPAN5, MIR548G, PTPRD,
WDFY3, MIR3152, GLIS3, TAS2R30, RD3, LINC00467, TRAF5, NEK2, SLC30A1, RCOR3, LPGAT1, KCNH1, SMARCA2, LOC100505549, BMPR1B, FAM13A-AS1, HERC3, NAP1L5, INTS7, SH3GL2, HSD11B1, G0S2, UTP25, B4GALT1, APTX,
MIR4260, SGMS2, SEC24B-AS1, CFI, PLA2G12A, CASP6, MCUB, GAR1, RRH, LRIT3, DNAJA1, SMU1, SLC1A1, PPP1R12B, PITX2, ENPEP, ELOVL6, EGF, TMEM215, FAM13A, HCG4B, MELK, CCIN, CLTA, NSL1,
TATDN3, FLVCR1-DT, FLVCR1, ANGEL2, VASH2, GNE, TTC39B, CER1, LOC389705, RPS6KC1, BOD1L2, FECH, ONECUT2, NARS1, ST8SIA3, LINC-ROR, SMYD2, HADH, CYP2U1, LEF1-AS1, BATF3, NENF, LINC00583, SNORA16B, PACC1,
GARIN4, LINC00538, PROX1, TYRP1, LURAP1L, MIR3122, ATF3, CAMK1G, LAMB3, CCSER1, LOC100505474, BRD10, ERMP1, MLANA, DTL, CCDC185, TLR5, SUSD4, FAM66E, TAS2R42, PLXNA2, TRAF3IP3, C1orf74, IRF6, BANK1,
CR1, CR1L, SEC24B, LGR6, INSL6, PTENP1, ANXA2P2, PRSS3, LINC01630, HLX, GGH, CD274, TTPA, LINC02817, MTARC1, MIR3591, MIR122, LEF1, SNORA37, C18orf54, POLI, MBD2, STARD6, MPDZ, CCDC171,
GLIDR, FREM1, MIR664A, SNORA36B, MIR215, MIR194-1, IARS2, RAB3GAP2, AURKAP1, DISC2, MAP10, NTPCR, SIPA1L2, PSIP1, SNAPC3, NEDD4L, TXNL1, DISP1, MIR4742, MAP3K21, CNIH3, RNF38, GLIPR2, RECK, CENPF,
HHAT, RPL34, ETNPPL, OSTC, PPP2R5A, NFIB, COL25A1, BNC2, BPNT1, SLC30A10, EPRS1, RNU5F-1, MIR4529, TCF4, SERPINB7, RIC1, CCDC68, RAB27B, DYNAP, MTARC2, DUSP10, MIR29C, MIR29B2, LOC148696, CD34,
CD46, OR2S2, CFAP53, CXXC1, MBD1, MIR4320, SKA1, HHIPL2, TAF1A, RLN1, INSL4, EGLN1, SPAG8, FAM221B, HINT2, TMEM8B, HRCT1, SPAAR, OR13J1, MEX3C, EXOC8, SPRTN, ZDHHC21, PLGRKT, TAF5L,
URB2, ABCB10, CYP2G1P, LBR, ALPK2, ZNF532, MAPK4, MRO, ME2, ELAC1, BROX, FAM177B, MIA3, AIDA, YTHDF3, PGBD5, LINC01235, MIR4427, KCNK1, MSMP, NPR2, C1orf115, CREB3, TLN1, TPM2,
CA9, GBA2, RGP1, MARK1, ACO1, RIGI, TOPORS, TZMP1, FBXO28, TP53BP2, H3-3A, OACYLP, TSNAX, WDR26, CNIH4, MIR320B2, CDH20, KCTD3, RPL34-DT, SDE2, LEFTY2, LYPLAL1, PTPN14, CIMIP2B, RUSC2,
SERPINB5, SERPINB13, SERPINB12, SERPINB4, VPS4B, KDSR, ZCCHC2, PDCD1LG2, PHLPP1, TNFRSF11A, MIR205HG, MIR205, LYPLAL1-AS1, TGFB2-AS1, TESK1, MIR4667, CD72, TGFB2, PMAIP1, GPATCH2, SERPINB11, ACBD3, MIXL1, RNF152, WDR7,
TMEM63A, DEGS1, RRP15, NVL, SNRPD2P2, SNORD121A, UBE2R2, TTC13, MIR1182, FAM89A, ARV1, FSAF1, GNPAT, LOC149373, RLN2, UBXN2B, UBAP1, CYP7A1, SRP9, STUM, ACTA1, NUP133, SPHAR, PARP1, LMAN1,
CPLX4, RAX, RAB4A, SPATA31F2P, RNF187, CCBE1, MALT1, H2BC26, H2AC25, MIR4666A, CAPN8, LEFTY1, PYCR2, HSPA7, CA8, RAB2A, NDUFB6, SLC35F3, CAPN9, UNC5C, AGT, CYP2B6, GRP, SEC11C, SDCBP,
LINC00582, COG2, PXDNL, RELCH, ATP8B5P, FCGR2C, FANCG, ATOSB, VCP, STOML2, PIGO, PCNX2, MIR4273, JMJD4, ZNF847P, LOC100130093, WNT9A, MIR5008, SNAP47, GJC2, PRSS38, IBA57, GUK1, ZNF678, C1orf35,
MIR3620, MRPL55, WNT3A, ARF1, LINC00210, SIT1, CCDC107, RMRP, ARHGEF39, SPATA45, DNAJB5, PHF24, SPATA31G1, LIN9, TAF1L, GALNT2, DCAF12, MIA-RAB4B, RAB4B-EGLN2, EGLN2, RAB4B, MIA, ROCK1, MIR4671, UBAP2,
SNCA, LOC100130298, SNCA-AS1, TRIM67, KIF24, DUSP5P1, RHOU, TRIM17, H3-4, TRIM11, CAPN2, FCGR3B, CR2, NSMAF, NUMBL, COQ8B, C1orf198, NUDT2, PSEN2, MC4R, UNC13B, PAX5, CHD7, PIGN, BCL2,
ITPKC, ACTMAP, SNRPA, MYORG, SNORD58A, SNORD58C, SNORD58B, RPL17, MIR1539, C18orf32, ACAA2, RPL17-C18orf32, SCARNA17, LIPG, ZBTB7C, ASCC3, ITPKB, TOX, MIR4743, CYP2A6, SYT4, COQ8A, CDC42BPA, MIR4753, CCSAP,
CYP2B7P, ATP5F1A, USH2A, HDHD2, IER3IP1, ARK2N, HAUS1, SMAD2, PIAS2, COA6, GALT, SPATA31F1, CCL21, CCL19, CCL27, IL11RA, ELOA3BP, ELOA2, ELOA3DP, ELOA3P, KATNAL2, MTFR1, SPMIP6, ENHO, DNAI1,
FAM219A, ARMC1, RIT2, DNAH14, ENAH, CNTFR, TARBP1, LOC401463, BHLHE22, LINC00251, GARIN6, DCTN3, RPP25L, SIGMAR1, ARID3C, CNTFR-AS1, ARID4B, LINC01289, LINC01354, ARK2C, LOXHD1, MIR4470, LINC00967, MMRN1, CRH,
JAK2, PTTG3P, SNHG6, SNORD87, MCMDC2, TCF24, COPS5, PPP1R42, PDE7A, DYM, MIR4744, SMAD7, CTIF, CYP7B1, LINC01299, PREX2, OBSCN, RRS1, RRS1-DT, ADHFE1, MIR124-2, MIR124-2HG, FAM74A3, SPATA31A3, ASPH,
KCNK2, MIR4319, SETBP1, NT5C1B, RDH14, NT5C1B-RDH14, SYT2, BLVRB, DNAJC5B, CYP2A7, TRIM55, LINC01132, IRF2BP2, LINC00184, MSGN1, LOC286189, KCNS3, C8orf44, VCPIP1, VXN, SGK3, C8orf44-SGK3, MYBL1, SERPINB3, ST8SIA5,
ZNF717, FGF7P3, LOC100505718, MIR548H4, SLC14A1, CSPP1, KCNF1, PSTPIP2, LOC645949, SERTAD3, OSR1, MIR4757, ADGRL2, MIR4261, ETV3, CYCSP52, ETV3L, MIR765, LRRC71, ESRRG, ARHGEF11, PDIA6, ATP8B1, ATP6V1C2, TAF1B,
GEN1, RAD51AP2, NOL10, SMC6, VSNL1, CIMIP5, SLC66A3, FLJ33534, DOCK8, ODC1, SNORA80B, SH2D2A, INSRR, FCGR2B, NTRK1, PEAR1, MIR4429, LTBP4, SIGLEC15, C8orf34, EPG5, SLC14A2, ARFGEF1, SERTAD1, HIPK4,
PRX, PLD3, PRDM14, ZNF737, SLCO5A1, CYS1, KLF11, FAM86B1, ASB17, CRABP2, MRPL24, METTL25B, ISG20L2, HDGF, PRCC, IFI44, IFI44L, PTGFR, SHKBP1, LINC00954, TTC32, PIK3CA, CPSF3, ITGB1BP1, IAH1,
RNU5D-1, RNU5E-1, RRM2, C19orf47, MIR641, FCRL5, CCNP, TTC9B, TTC24, NAXE, GPATCH4, HAPLN2, LINC00221, ARHGAP24, CLVS1, IQGAP3, APOB, FCRL4, LOC100506274, GRASLND, CMPK2, RSAD2, RNF144A, GRHL1, MSH4,
SNORD45A, SNORD45C, RABGGTB, SNORD45B, ACADM, DNAJB4, GIPC2, HPCAL1, TSACC, PMF1, BGLAP, PMF1-BGLAP, PAQR6, CCT3, VHLL, SMG5, GLMP, TMEM79, SLC44A5, TEKT2, COL8A2, ADPRS, NEGR1-IT1, SPATA17, ADAM17,
MIR186, ZRANB2, ZRANB2-AS1, MEF2D, LAPTM4A, FCRL3, SULF1, MAP3K10, NES, GDF7, BCAN, LDAH, NCOA2, AKT2, YWHAQ, ADGRL4, ZZZ3, KLHL29, E2F6, MIR5583-2, MIR5583-1, ACOT1, MIR9-1HG, MIR9-1, RHBG,
MIR4262, LHX8, SLC25A44, SEMA4A, NTSR2, GREB1, FPGT, ERICH3, SPTBN4, POU5F1P4, MAP7D1, TRAPPC3, SCARNA4, MIGA1, SNORA80E, KHDC4, RHOB, FAM90A2P, USP33, PIGK, FCRL1, FBL, ZNF714, LOC400940, EPHX1,
ATAD2B, TP53I3, FKBP1B, SF3B6, FUBP1, WDCP, MFSD2B, NEXN, UBXN2A, LINC00487, ZNF626, ST6GALNAC3, LRATD1, LINC00299, FCRL2, RAB25, LAMTOR2, MEX3A, ID2, MIR3125, MIR1233-2, MIR1233-1, RIT1, SYT11, ZNF546,
PSMC4, MIR555, ZNF780A, ZNF780B, KRTDAP, RXFP4, DMKN, TMEM147, LOC100506469, GAPDHS, SBSN, SSR2, SILC1, ZNF85, ZNF430, LGALS14, CLC, LEUTX, DYRK1B, LPIN1, NCOA1, UBQLN4, HS1BP3, FAM228A, PFN4,
FAM228B, LOC100506474, TRIB2, ST6GALNAC5, LINC00570, ROCK2, MSTO1, LMNA, RUSC1-AS1, RUSC1, LGALS17A, ZNF431, HAUS5, RBM42, FFAR2, ATP4A, CLK2, ENTREP3, SCAMP3, ARHGEF2, PKLR, FDPS, HCN3, SOX11, PTEN,
CSF3R, ITSN2, LINC01249, ZNF658, GON4L, LOC100129935, LGALS13, SUPT5H, TIMM50, DLL3, EID2B, EID2, SELENOV, SNAR-C3, SNAR-C4, SNAR-A2, SNAR-A12, SNAR-C5, SNAR-C1, SNAR-C2, SNAR-A1, SNAR-A13, LGALS16, ZNF100, LOC641367,
ZNF43, TPRX1, SULT2A1, CRX, ASH1L-AS1, KIDINS220, FAM74A1, ZNF429, LINC00664, LOC100128682, ZNF708, ZNF738, ZNF493, ASAP2, CYRIA, ZNF208, ZRANB2-DT, RUMY4, PPIAL4G, ANKRD20A12P, PLEKHG2, RPS16, SDC1, EVA1B, MNMIP1,
LOC440040, BSPH1, EHD2, SELENOW, AK5, MGC27382, MIR4255, BNIP3, PPP2R2D, STK40, MTX1, MIR92B, MUC1, THBS3, EFNA4, THRAP3, RBM34, PUM2, LSM10, MRPS15, LCE5A, CRCT1, LCE3E, MATN3, LCE3D,
PRB3, ADAM15, DCST1, LOC100505666, EFNA3, BICRA, GRIK3, MBOAT2, LINC01164, TYW3, TNNI3K, FPGT-TNNI3K, ASH1L, CRNN, KRTCAP2, TRIM46, PMVK, PYGO2, PBXIP1, SHC1, CKS1B, LENEP, MIR4258, FLAD1, SMAD4,
MIR4530, ZFP36, OSCP1, EFNA1, MED29, PAF1, DPM3, SLC50A1, SAMD4B, ZBTB7B, DCST2, PIN1P1, ALG6, DLEU2L, ITGB3BP, ANKRD13C-DT, OR13C2, LRRC40, SLC35D1, DPYSL4, ZC3H12A, MIR548AI, MIR5581, SPATA31A1, MEAF6,
SPATA31A6, FCGBP, INSL5, DYNLT5, KPLCE, LRRC7, LCE4A, LCE2A, PRB4, LCE2D, LCE3A, LCE2B, LCE2C, LITATS1, PGM1, IL23R, FOXD3

Low copy number (2214):
CTBP1-DT, HLA-DMB, MIR4790, RGS9, BHLHE40-AS1, SLCO2B1, CD58, CARHSP1, VWA1, DIAPH3, ITSN1, ANKRD65, AHR, PTTG1IP, LOC148413, ZC3H3, SLC19A1, LINC-PINT, EFEMP2, PGAP6, ATAD3C, ATAD3B, MRPL20, MRPL28, AURKAIP1,
FBXW8, TNFRSF8, BHLHE40, TNFSF11, ELSPBP1, EDEM1, PSD3, RYBP, MIIP, CELA3A, GCLC, PKDCC, TMEM278, ANXA11, DEPTOR, ARL8B, TTC7A, CCNL2, CASZ1, LDB2, CLDN14, MBOAT1, CAMTA1, YPEL5, KIRREL1,
SRRM4, MIR1204, PEBP4, LCLAT1, LINC01121, CD300C, HLA-DRA, FAM222A, FAM222A-AS1, TMEM247, LINC01118, ATP6V1E2, LINC01119, CRIPT, RHOQ, PIGF, MCFD2, KIFC1, ZBTB9, B3GALT4, RPS18, COL11A2, RXRB, HLA-DPA1, MIR219A1,
HSD17B8, HCG25, VPS52, SLC39A7, RING1, HLA-DQA2, DONSON, SON, CRYZL1, MTA3, HAAO, OXER1, COX7A2L, TESC, LOC728819, DYNC2LI1, LINC01126, ZFP36L2, BAZ1A, HLA-DRB1, TMPRSS2, HLA-DOA, SPATA16, MCCD1, SUMO3,
HLA-DMA, MDFI, KRTAP10-12, HTR6, LINC01547, CTBP1, NDFIP2, MGST2, RALB, PRR5-ARHGAP8, UBASH3B, KIRREL3, IRF2, SNORD96A, SPRYD3, PRKCZ, SNORD95, RACK1, SAMSN1, AMPH, TMEM272, ABCB11, EHD3, POFUT2, LOC642852,
ITGA6, HLA-B, MATN1-AS1, KRTAP10-3, KRTAP10-2, KRTAP10-1, TSPEAR-AS2, WDFY4, LRRC3, LRRC3-DT, KRTAP10-6, KRTAP10-8, KRTAP10-5, KRTAP10-4, KRTAP12-1, KRTAP12-2, KRTAP12-3, KRTAP12-4, KRTAP10-9, KRTAP10-11, CFAP410, KRTAP10-10, BTNL2, TSBP1, LEMD2,
MLN, LINC01016, BAK1, MIR1275, LINC00336, GGNBP1, UQCC2, TCP11, SPDEF, SMIM29, HMGA1, PACSIN1, SNRPC, RPS10, TRPV4, NUDT3, RPS10-NUDT3, COA1, NPHP1, DAXX, ZBTB22, TAPBP, PHF1, CUTA, MIR5004,
ITPR1, BRD2, NTM, MIR558, MIR4765, PSMB8, TAP2, PSMB8-AS1, ABCG5, NLRC4, YIPF4, SPAST, SLC30A6, DPY30, TAF11, BLTP3A, GART, REG1A, KCNG3, MRPS21, U2AF1, PKNOX1, NDUFV3, TFF1, TMPRSS3,
TFF2, RSPH1, RALYL, IFNAR1, IL10RB-DT, DNAJC28, IFNAR2, IFNGR2, LINC01548, IL10RB, RGS18, MICB, GDNF, SIX3, SIX2, SLC3A1, PPM1B, CALM2, PICSAR, LINC00163, STPG4, PPP1R21, FOXN2, STON1, LHCGR,
PFKL, AIRE, ICOSLG, UBE2G2, RGS1, PWP2, GATD3, RRP1, LOC284837, CSTB, RRP1B, PDXK, SRD5A2, ADGRF1, PDE10A, LMCD1-AS1, COL18A1, TP53AIP1, BMERB1, BIRC2, F9, BIRC3, LAPTM5, PRR5, FAM131C,
GPM6B, ASB9, RGS13, MYT1L, SSR4P1, COL18A1-AS2, MATN1, TNXA, CYP21A1P, CYP21A2, FKBPL, ATF6B, LINC00310, ATP5PO, MRPS6, SLC5A3, SMIM11, KCNE2, ITPR3, HCG23, ILRUN, SOCS5, WDR46, PFDN6, RGL2,
SYNGAP1, MINAR1, MIR33A, WBP2NL, SEPTIN3, CENPM, SMIM45, SHISA8, SREBF2, TSLIG3A, LOC100271832, LRPPRC, LINC02393, BIRC6, DDX11-AS1, CRYAA, CBS, OLIG1, TFF3, MIR4748, KLHL17, HES4, PLEKHN1, PERM1, ISG15,
RNF34, NOC2L, SAMD11, LOC100129027, TMEM50B, NUDT4, RGS21, TMED3, LINC00649, EIF2AK2, LOC100288911, FEZ2, CEBPZ, SULT6B1, CEBPZOS, PREPL, AIF1, SNORD84, NFKBIL1, ATP6V1G2, C4B, DXO, WHR1, C4B_2, C4A,
MIR1236, NCR3, TNF, LST1, LTB, LTA, DDX39B, ATP6V1G2-DDX39B, SNORD117, MYADML, RGS2, EPCAM, MIR559, SLX9, AGPAT3, DNMT3L, MIR4523, NCAM2, ITGB2, MAMLD1, CLCNKB, SBF1, ITGB2-AS1, MSN, LBH,
MIR4420, FBXO11, MSH6, HLA-DPB1, ALOX5AP, HMGN1, BRWD1-AS1, B3GALT5-AS1, SH3BGR, GET1, PHETA2, SMDT1, NAGA, SRBD1, DSCR8, DSCR4, DSCR10, ANKS1A, CLIC6, PRPF40A, GRM4, OLIG2, LOC100130417, ABCG8, CELF6,
PARP6, UMODL1-AS1, DNM2, SPATC1L, FTCD, PCBP3, COL6A1, MCM3AP-AS1, COL6A2, LSS, UBE2N, NECAP2, HLA-DPB2, PADI6, PADI4, LOC375196, CROCCP3, CPLANE2, ARHGEF19, PAXBP1-AS1, EPCIP, SYNJ1, QPCT, GPATCH11, CFAP298,
PRKD3, PPP6R2, MIR4646, APOM, LY6G5C, LY6G5B, CSNK2B, GPANK1, C6orf47, SNORD48, HSPA1B, SKIC2, NEU1, SNORD52, SNHG32, CFB, EHMT2, NELFE, SLC44A4, ZBTB12, C2, LY6G6C, LY6G6E, LY6G6D, VWA7,
CLIC1, MPIG6B, DDAH2, VARS1, LY6G6F, ABHD16A, SAPCD1, MSH5-SAPCD1, MSH5, CAPN14, KDM2B, SORBS1, WDR70, TRAPPC10, TRAK1, TAF1C, SLC22A2, CNTN6, IGSF5, B3GALT5, LCA5L, KRTAP10-7, LINC00114, TNXB, OGFRP1,
CYP2D6, CYP2D7, SZRD1, TCF20, AGER, AGPAT1, PBX2, RNF5, EGFL8, GPSM3, PPT2-EGFL8, PPT2, LOC100507547, PRRT1, NDUFA6, SDHB, CBR1, SETD4, CHAF1B, MORC3, CBR3, ATP13A2, FBXO42, DIP2A-IT1, PTGER3
